Organism: Homo sapiens
Source: ChEA3, GTEx co-expression library
Content: the 300 genes whose expression follows the factor's most closely across GTEx samples

Co-expressed genes (300):
FOXN3, MEF2D, ATF7, PCIF1, ZNF343, CALCOCO1, MEF2A, WDR70, FBXO42, HSBP1, MOB2, STAG1, EPC1, ARNT, MED13L, KDM3B, SMAD4, EMSY, CAPN7, SEC24B, KIF3B, KIF13A, BICRAL, CREBBP, ZNF362,
ZNF407, FTX, CDYL, COX6A1, SETBP1, INO80, ARID1B, MID2, WHAMM, HACD3, CDKAL1, ZNF34, HBP1, MAP3K13, PHC3, MBNL1, ZBTB16, MITF, SHPRH, LDAF1, TRAF6, PYCR3, YWHAE, ZNF333, ZNF134,
RICTOR, UBOX5, FYCO1, THUMPD2, CEP68, GPATCH1, ATG14, DHX38, EPC2, ZNF703, TMEM170A, KAT5, NRF1, RAF1, EHBP1L1, RPRD2, RAP2C-AS1, PRXL2B, MIF4GD, TMEM43, CNDP2, LRCH1, PIAS3, ZXDA, CWF19L2,
TMEM109, ZNF16, NFIC, MAML1, ZNF71, KPNA6, SLAIN2, CHKA, ZNF383, CNBP, RELA, PLEKHB2, FOXO3, BRD4, SMG1P3, FOXJ3, BICRA, DENND6A, TTC21B, ZNF791, ABAT, SLC10A3, C18orf32, ARF3, ALKBH1,
SPEN, CLIP1, VCL, C6orf62, PDXK, NICOL1, TSTD2, DDX46, ARL6IP1, AKAP8, SSPN, BCL9L, GATAD2B, PNKD, NGDN, SGCA, SPHK2, MAP3K20, SMG1P5, TMA7, LSM4, TMBIM6, SPEG, SVIL, SARAF,
ESYT2, ASH1L, EEF2K, JAK2, PDCD6, PHYHIPL, PER1, KLHL21, SUN1, FHL1, ZNF865, GLUD1P3, ZC3H6, ANKRD24, SYF2, DESI1, TTF1, CRTC3, ADORA1, TMEM219, BCOR, CNOT2, CASC2, MORC3, TTC32,
PM20D2, ANO6, DDX59, PCDHB12, PTPN14, MBNL1-AS1, AP1S1, CLCN3, NR1H2, ZNF7, NUB1, C16orf46, MMGT1, AP4E1, EIPR1, KCTD9, MAP2K7, ASRGL1, ZNF649, PNRC1, TEAD3, PCDHB18P, PTPRN2, ATAT1, ZNF777,
USP39, C2orf72, DMD, KDM7A, AGPAT5, ITM2C, SELENOT, FAM171A1, DYNLT2B, NFATC1, PIK3CA, THAP11, KMT2E, FAM169A, NR4A2, ZNF17, DDAH1, TMX2, IQCE, ZNF250, DDX19A, PHF2, EMD, SYT17, RHBDD2,
PRKG1, SELENOH, GPR45, CTNNA2, PRKAB2, RSBN1, NLK, ADAMTS9-AS2, SRP9, SCD5, TAF3, TXNL4A, MAF1, SMG1, NRCAM, OSBPL5, VPS13B, ZBTB8A, LRCH3, PSPH, ABCB7, SH3GL3, ELFN2, OMG, BAIAP2-DT,
WWC1, ARMC8, FBXL12, WWC3, BRD3, MAFK, TMEM229A, MAPK10, RAB11FIP4, NEXN, TULP3, CTNND2, AMOTL1, SYT16, ARNT2, PHIP, FBXO2, NSMCE2, SRI, ARHGAP10, STK32C, UBR2, GTF2IRD2B, PRDX5, ZFYVE26,
RFK, DLL3, BNIP2, SLC18B1, MAP4K3, DISP3, SMIM10L2A, TAF1, SERP2, DLGAP2, INO80D, NACC1, ENOPH1, SOX2, BSCL2, FHIP2A, NME5, DSCAM, BRD3OS, BAALC, PON2, RND2, ZCCHC2, NCAM2, ACOT9,
CHRAC1, CCDC174, DNAL4, MAP3K20-AS1, PSME3IP1, KANSL2, IMMP2L, GRIK4, STMN1, TAF1A-AS1, YAP1, EPB41L1, ZSCAN25, COPE, NAF1, FOXG1, PPIA, MAP3K2, TOX4, TMCO1, METTL25, CTCF, CCDC107, PPP1R12B, MCPH1

Transcription factor: FOXJ2 (forkhead box J2)
